Organism: Xenopus tropicalis
Source: Gene Ontology annotations
Aspect: biological process
Evidence codes: IBA biological aspect of ancestor

Genes annotated directly (3):
- casq2 (calsequestrin 2): involved in, IBA
- fkbp1a (FKBP prolyl isomerase 1A): involved in, IBA
- fkbp1b (FKBP prolyl isomerase 1B): involved in, IBA

GO term: regulation of cardiac muscle contraction by regulation of the release of sequestered calcium ion
Any process that modulates the frequency, rate or extent of cardiac muscle contraction via the regulation of the release of sequestered calcium ion by sarcoplasmic reticulum into cytosol. The sarcoplasmic reticulum is the endoplasmic reticulum of striated muscle, specialised for the sequestration of calcium ions that are released upon receipt of a signal relayed by the T tubules from the neuromuscular junction.
Identifier: GO:0010881
Parent terms: is a regulation of release of sequestered calcium ion into cytosol by sarcoplasmic reticulum; is a regulation of cardiac muscle contraction by calcium ion signaling
